Organism: Homo sapiens
Source: miEAA, GO Annotations indirect mature

microRNAs (150):
- hsa-let-7b-5p
- hsa-miR-103a-3p
- hsa-miR-106a-5p
- hsa-miR-106b-5p
- hsa-miR-1233-5p
- hsa-miR-125a-5p
- hsa-miR-128-3p
- hsa-miR-130a-3p
- hsa-miR-130b-3p
- hsa-miR-134-3p
- hsa-miR-1468-3p
- hsa-miR-147a
- hsa-miR-151a-3p
- hsa-miR-155-5p
- hsa-miR-15a-5p
- hsa-miR-15b-5p
- hsa-miR-16-5p
- hsa-miR-17-5p
- hsa-miR-186-3p
- hsa-miR-195-5p
- hsa-miR-199a-3p
- hsa-miR-199b-3p
- hsa-miR-19a-3p
- hsa-miR-19a-5p
- hsa-miR-19b-1-5p
- hsa-miR-19b-2-5p
- hsa-miR-19b-3p
- hsa-miR-204-5p
- hsa-miR-2052
- hsa-miR-20a-5p
- hsa-miR-20b-5p
- hsa-miR-21-5p
- hsa-miR-2113
- hsa-miR-216b-3p
- hsa-miR-218-5p
- hsa-miR-219a-1-3p
- hsa-miR-222-5p
- hsa-miR-223-5p
- hsa-miR-26b-5p
- hsa-miR-297
- hsa-miR-29a-5p
- hsa-miR-301a-3p
- hsa-miR-301b-3p
- hsa-miR-30a-5p
- hsa-miR-31-5p
- hsa-miR-3129-5p
- hsa-miR-3130-5p
- hsa-miR-3158-5p
- hsa-miR-3160-5p
- hsa-miR-3192-3p
- hsa-miR-3194-3p
- hsa-miR-329-3p
- hsa-miR-342-5p
- hsa-miR-34a-5p
- hsa-miR-3609
- hsa-miR-3613-3p
- hsa-miR-362-3p
- hsa-miR-363-5p
- hsa-miR-3666
- hsa-miR-3920
- hsa-miR-3925-3p
- hsa-miR-3941
- hsa-miR-3973
- hsa-miR-411-5p
- hsa-miR-424-5p
- hsa-miR-4267
- hsa-miR-4295
- hsa-miR-4446-5p
- hsa-miR-4455
- hsa-miR-4463
- hsa-miR-4482-5p
- hsa-miR-4493
- hsa-miR-4499
- hsa-miR-4524a-5p
- hsa-miR-4524b-5p
- hsa-miR-454-3p
- hsa-miR-4645-3p
- hsa-miR-4648
- hsa-miR-4651
- hsa-miR-4653-3p
- hsa-miR-4654
- hsa-miR-4664-5p
- hsa-miR-4668-5p
- hsa-miR-4747-5p
- hsa-miR-4761-5p
- hsa-miR-4762-3p
- hsa-miR-4769-5p
- hsa-miR-4796-3p
- hsa-miR-497-5p
- hsa-miR-5010-3p
- hsa-miR-503-5p
- hsa-miR-511-3p
- hsa-miR-515-5p
- hsa-miR-5187-5p
- hsa-miR-5196-5p
- hsa-miR-519a-3p
- hsa-miR-519b-3p
- hsa-miR-519c-3p
- hsa-miR-519d-3p
- hsa-miR-519e-5p
- hsa-miR-520g-3p
- hsa-miR-520h
- hsa-miR-526b-3p
- hsa-miR-545-5p
- hsa-miR-548ah-5p
- hsa-miR-548aj-5p
- hsa-miR-548as-3p
- hsa-miR-548av-5p
- hsa-miR-548aw
- hsa-miR-548f-5p
- hsa-miR-548g-5p
- hsa-miR-548k
- hsa-miR-548n
- hsa-miR-548x-5p
- hsa-miR-561-3p
- hsa-miR-567
- hsa-miR-574-5p
- hsa-miR-598-5p
- hsa-miR-603
- hsa-miR-6076
- hsa-miR-608
- hsa-miR-629-3p
- hsa-miR-646
- hsa-miR-6499-3p
- hsa-miR-660-5p
- hsa-miR-6728-5p
- hsa-miR-6737-5p
- hsa-miR-6745
- hsa-miR-6747-5p
- hsa-miR-6778-5p
- hsa-miR-6797-3p
- hsa-miR-6812-5p
- hsa-miR-6818-5p
- hsa-miR-6819-5p
- hsa-miR-6832-3p
- hsa-miR-6838-5p
- hsa-miR-6867-5p
- hsa-miR-6880-5p
- hsa-miR-6890-5p
- hsa-miR-7114-5p
- hsa-miR-760
- hsa-miR-766-3p
- hsa-miR-8054
- hsa-miR-8068
- hsa-miR-8088
- hsa-miR-8485
- hsa-miR-891b
- hsa-miR-9-3p
- hsa-miR-93-5p
- hsa-miR-936

microRNA set: positive regulation of sodium ion transmembrane transporter activity (GO:2000651)
